# TORC2 signaling (GO:0038203)

Organism: Drosophila melanogaster
Source: FlyEnrichr library GO Biological Process GeneRIF
Set type: genes linked to the term through PubMed papers that mention both

Genes (10):
- mTor (mechanistic Target of rapamycin)
- mora (morgana)
- WASp (WASp)
- gig (gigas)
- Akt (Akt kinase)
- Pink1 (PTEN-induced putative kinase 1)
- per (period)
- rictor (rapamycin-insensitive companion of Tor)
- trc (tricornered)
- Sin1 (SAPK-interacting protein 1)
